# STAT5B

Organism: Homo sapiens
Source: Enrichr library Transcription Factor PPIs
Set type: proteins that physically interact with the named protein or belong to its complex

Genes (81):
AARS1, ABL1, AFTPH, ANKMY2, APP, BCR, CBL, CCR5, CD247, CDK2, CISH, CPAP, CREBBP, CRK, CRKL, CTLA4, CXCR4, DMRTA1, DNAJA3, DPP9, EGFR, ELP2, EP300, EPOR, ERBB4,
ETS1, ETS2, FGFR2, FLT3, GHR, GSK3B, HAX1, HCK, HOXB8, IL15, IL2RA, IL2RB, IL7R, INSR, IRF9, JAK1, JAK2, JAK3, KIT, MAPK1, MAPK8, NCOR2, NIF3L1, NMI, NR3C1,
PDGFRA, PGR, PIAS1, PIAS2, PIAS3, PIAS4, POU2F1, PPP2CA, PRLR, PTK6, PTPN1, PTPN11, PTPN2, PTPN6, RARA, RPRD1A, RPRD1B, SERTAD1, SHC1, SRC, STAP2, STAT1, STAT3, STAT5A, SURF2,
TEK, TFG, TOM1L1, TYK2, UBC, VCAM1
